# intracellular phosphate ion homeostasis

Organism: Pseudomonas aeruginosa PAO1
Source: Gene Ontology annotations
Aspect: biological process
Evidence codes: IEA electronic annotation

A homeostatic process involved in the maintenance of a steady state level of phosphate ions within a cell.

Genes annotated directly (1):
- phoU (phosphate uptake regulatory protein PhoU): involved in, IEA

Identifier: GO:0030643
Synonyms: cellular phosphate ion homeostasis; intracellular Pi homeostasis
Parent terms: is a phosphate ion homeostasis; is a intracellular chemical homeostasis
